# methyl-CpNpG binding

Organism: Macaca mulatta
Source: Gene Ontology annotations
Aspect: molecular function
Evidence codes: IEA electronic annotation

Binding to a methylated cytosine/unspecified/guanine trinucleotide.

Genes annotated directly (1):
- ZBTB4 (zinc finger and BTB domain containing 4): enables, IEA

Identifier: GO:0010428
Parent terms: is a nucleotide binding
